Organism: Homo sapiens
Source: MSigDB 2026.2.Hs, Human Phenotype Ontology

Members (185):
LRP5 RAB23 MMP2 SMAD4 GTF2I NEUROD2 PIGA PWAR1 GNAO1 PLCB1 PRKAR1A CTSH SCN1B HSD3B2 AMOTL1 DISP1 DHCR7 GNAS P2RY11 FBXO22 HCRT PTCH1 GLI2 TNRC6B DLL1
SHH KCNQ2 ZNF365 FEM1B IQSEC2 TP63 VPS37D CTBP1 SCN1A ASXL3 CRIPTO HYMAI KCNT1 FREM1 DMXL2 PNKP GTF2IRD2 HERC2 CYP11B1 TXNRD2 KRAS GRB10 GRM7 MOG BUD23
EP300 DNAJC30 PIGP CACNA1E ZNF526 ZEB2 MEG3 LHCGR SIM1 EHMT1 IFNG PDE11A ITPR1 TRIM8 STIL HLA-DRB1 EPG5 DLK1 SRCAP KMT2C PPP2R5C LETM1 NCF1 TNFSF4 KMT2D
TGIF1 EIF5A SNORD116-1 CNTNAP2 MRAP EXT2 INSR TSC1 CYP19A1 SOX5 HLA-DQB1 RAI1 CLIP2 STX1A DYRK1A SLC25A22 BRAF ELN NDN SPEN MAB21L2 RFC2 MEN1 FGF8 KISS1R
CPLX1 SIX3 HRAS KDM6A LIMK1 AIP H6PD KDM6B SLC12A5 TONSL SLC32A1 TAF4 SIK1 RTL1 PIGF GTF2IRD1 NF1 CDKL5 CYP17A1 MLXIPL NFIX HNRNPR CREBBP SNORD115-1 TANGO2
RAF1 KCNA1 PWRN1 NRAS NNT ARX CDON SLC35A2 BAZ1B FKBP6 ALMS1 LMNA LGI1 MSL3 NODAL METTL27 STK11 KMT2B NR0B1 GLI3 DDX3X HSD11B1 GAS1 USP7 NPAP1
ALK PAPSS2 RHOBTB2 MMP14 OCA2 CASK PIGQ TSC2 ZIC2 GRIN1 MIA3 EIF4H SCN2A FLI1 TFE3 PIGT KDM2B NR3C1 MAGEL2 TBL2 PLAGL1 TMEM270 TBC1D24 GRIA1 PLAAT3
SNRPN MC2R MKRN3 STAR H4C5 SOX6 PCNT FGFRL1 FOXH1 NSD2

Set: HP_EARLY_ONSET_OF_SEXUAL_MATURATION
Early onset of sexual maturation. An early onset of puberty, in this case early does not refer to precocious. [https://orcid.org/0000-0002-0736-9199]
Exact source: HP:0100000
